Cell type: Endothelial cell, Cardiovascular system
Species: Homo sapiens
Database: CellMarker 2.0
Cell Ontology: CL:0000115
Papers: Cells of the adult human heart. Nature 2020 (PMID 32971526)
Tissue: Cardiovascular system
Condition: normal

Marker genes (1):
- CDH5 (cadherin 5): experiment (PMID 32971526)
